vacuole fission
Candida dubliniensis CD36, Gene Ontology annotations

The division of a vacuole within a cell to form two or more separate vacuoles.

Identifier: GO:0140572
Parent terms: is a organelle fission
Aspect: biological process
Evidence codes: IEA electronic annotation

Genes annotated directly (1):
- DNM1 (dynamin-related GTPase): acts upstream of or within, IEA
